Organism: Caenorhabditis elegans
Source: WormBase anatomy annotations

Genes expressed here (1):
- dig-1 (Mesocentin): WBPaper00028377

Structure: SM1R.pap
post-embryonic cell of pedigree SM1R.pap
Identifier: WBbt:0007308
Parent terms: is a post-embryonic cell
